Organism: Mus musculus
Source: miEAA, miRWalk GO mature

microRNAs (5):
- mmu-miR-15a-5p
- mmu-miR-181a-5p
- mmu-miR-24-3p
- mmu-miR-26a-5p
- mmu-miR-340-5p

microRNA set: GO0004467 long chain fatty acid coa ligase activity
